Highly expressed in Fibroblast foreskin
Mus musculus, miEAA, Cellular miRNAome Highly expressed mature

microRNAs (14):
mmu-miR-24-3p, mmu-miR-125b-5p, mmu-let-7b-5p, mmu-miR-21a-5p, mmu-miR-22-3p, mmu-miR-199a-5p, mmu-miR-27a-3p, mmu-miR-199a-3p, mmu-miR-29a-3p, mmu-miR-26a-5p, mmu-let-7c-5p, mmu-miR-100-5p, mmu-let-7f-5p, mmu-miR-143-3p
